Organism: Mus musculus
Source: Enrichr library MGI Mammalian Phenotype Level 4 2024
Set type: genes associated with a phenotype
Resource: http://www.informatics.jax.org/

Genes (22):
Fscn1, Shroom3, Cmtm4, Fanci, Daam1, Ehd2, Ikbke, Usp11, Lzts1, Topors, Gcn1, Kif13b, Irak4, Rnf152, Rnf149, Arpc3, Rangrf, Rhbdf2, Fen1, Nudt2, Calr, Smdt1

Gene set: Abnormal Fibroblast Physiology MP:0020414
